Dengue virus Envelope (DENV E)
Therapeutic Target Database, preclinical target

Gene: DENV E

Drugs by highest clinical status
Preclinical: VIS513
